abnormal long bone epiphyseal ossification zone morphology
Mus musculus, Mouse Genome Informatics, Mammalian Phenotype annotations of single-gene genotypes

any structural anomaly of the layer of the epiphyseal plate where new bone matrix is deposited

Identifier: MP:0006399
Parent terms: is a abnormal long bone epiphyseal plate morphology

Genes whose perturbation gives this phenotype (9):
- Col2a1 (collagen, type II, alpha 1): Col2a1<Lpk>/Col2a1<+> PMID:22028304
- Dusp6 (dual specificity phosphatase 6): Dusp6<tm1Sms>/Dusp6<tm1Sms> PMID:17164422
- Dym (dymeclin): Dym<Gt(GTR1.3)1Rul>/Dym<Gt(GTR1.3)1Rul> PMID:18852472
- Fgfr2 (fibroblast growth factor receptor 2): Fgfr2<tm3.1Cxd>/Fgfr2<+> PMID:18242159
- Fgfr3 (fibroblast growth factor receptor 3): Fgfr3<tm3.1Llm>/Fgfr3<+> PMID:37345656
- Gsx1 (GS homeobox 1): Gsx1<tm1Ssp>/Gsx1<tm1Ssp> PMID:8631293
- Ptpn2 (protein tyrosine phosphatase, non-receptor type 2): Ptpn2<tm1Mtr>/Ptpn2<tm1Mtr> PMID:22590589
- Runx2 (runt related transcription factor 2): Runx2<tm1Kish>/Runx2<tm1Kish> PMID:10213384
- Thra (thyroid hormone receptor alpha): Thra<tm1Syc>/Thra<+> PMID:16051666
